Lymphocyte percentage 30180 raw
Homo sapiens, Enrichr library UK Biobank GWAS v1

Set type: genes mapped to variants associated with a trait
Resource: https://www.ukbiobank.ac.uk/tag/gwas/

Genes (459):
TRIB1, TMSB4X, NDFIP1, NLRP3, UMODL1, ZKSCAN8, ARL17B, ATM, MXI1, KLLN, B3GNT2, CCDC125, SPEF2, CXCR4, IRF2BP2, LYST, THADA, FAM241A, MXD3, LINC02860, ANXA6, SATB1, PSMD3, ANAPC1, DTHD1,
SERINC1, MS4A6A, RUFY1, LY75, SLC47A1, IFITM2, IVNS1ABP, IRF4, DDR1, ACOXL, MYB, IRF8, DACH1, PDILT, SMARCE1, NLRC5, TNFRSF13B, ZSWIM4, LDLRAD3, TRIM13, EHD4, HNF4A, MAP4, C6orf15, VSIR,
PTPN4, S1PR4, CLEC4M, UBXN2A, ZDHHC18, PPARG, ELF1, HOXA7, NR3C1, FCN1, SBNO1, UBE2O, FCHO2, INPP5E, COPS4, ZNF184, JARID2, LEPR, DIPK1A, TNXB, FBXW7, IKZF1, SLC2A1, VWA7, CDC42BPG,
MICA, ADAP2, CBFA2T3, GRAMD1B, IKBKE, NCR3, BCL11B, FOXP1, RBMS1, SPG7, HLX, ST3GAL6, DUT, ADAP1, FBXW2, SPTA1, CDKAL1, PPM1E, NRSN1, RD3, PAXX, SACK1E, CCRL2, ZNF101, ITGAL,
DNMT3B, CCDC170, PLPP3, SHOC2, JPH2, PHF19, PHF5A, PIP4K2A, BLK, RSPO3, CCND3, PLPP2, CXCL12, HLA-C, SIRPA, IFNA2, MANBA, PTCD2, TENT5A, ICAM1, ADCY5, SETBP1, CDKN2A, S1PR1, RBMX,
ANKRD17, TBC1D8, ANK1, ITGA1, BATF, SLC8A1, ARHGAP15, CENPM, TCP11, PPP2R3C, SCML4, CDKN2B, PTPN22, ENTR1, CRK, LTBR, SEPTIN9, COG6, ARHGAP27, PSMB9, IL7R, GATA3, KDM4B, CYP3A5, HOXA3,
MOG, CSMD1, THOC5, STXBP5, BAIAP2L1, ELL, STAC2, AMN, IL17RA, NXNL2, ZFP36L2, HORMAD1, NAA25, NFATC1, SETD2, KANSL3, ZNF292, ZBTB38, ANP32E, FLACC1, ZNF800, SMG6, ACYP2, CACNA1S, CXXC4,
CFHR1, PHF23, CALHM1, TBC1D14, GFOD1, BEND3, PTPN1, JAG2, ETS1, MEF2C, TET2, TSBP1, SLCO5A1, RAP1GAP2, STXBP6, CDK13, IRS1, LIPA, ZC2HC1A, LRRC37A2, OIP5, TMEM161B, RHOG, HORMAD2, MORF4L2,
DCAF12, BATF3, HIVEP1, BORCS5, IL20RB, OR12D3, AGPAT1, CYP19A1, NF2, PINX1, GLCCI1, EPS15L1, TEF, ERH, SLC7A10, CEPT1, CD164, SLC35D1, HELZ, MACROH2A1, STAMBPL1, LEPROT, VSTM4, OSBPL9, FBL,
ARHGAP23, RETREG2, TRIM27, DNMT3A, PSMD4, FKBP5, NR1I2, ARHGAP42, DLC1, BNIP3L, ADGRL4, UBR5, GSDMC, TTL, ARHGAP19-SLIT1, PACSIN1, TULP1, TAF8, OLIG3, CCDC62, RCL1, HDAC7, RPS26, RBPMS, KLF12,
CREB3L1, RNF144A, ZSCAN25, UBASH3A, CARINH, LIN54, GRK5, DENND1B, AK3, RIPOR2, NCOR1, HLA-DQB1, NUP160, IL2RA, IKBKE-AS1, KMT5A, KNL1, FLT3, VKORC1L1, TBC1D1, ZNRF3, PRF1, ATXN1, RBBP8, KCNE4,
LYZ, RPLP1, CRB1, TUSC2, PIK3R3, CAMK4, TGFBR3, ANTXR2, ARHGAP25, PHF20, MAP3K5, WAC, CXCL2, HS6ST1, IL18RAP, GAB2, NFKB1, PRMT6, KDELR2, JAZF1, CD69, TNIK, ZNF831, BCL2, RFC3,
ELOVL5, CCR7, INTS8, FAM53B, MAPRE3, EBF1, ANKRD46, UBE2E3, FRAT2, DENND2D, ATXN2, ULK3, TMEM187, SP140L, ADRB2, PEBP4, NR3C2, GFI1, BRD3, SLC30A1, QTGAL, GYPB, C11orf68, PIK3AP1, STX1B,
MPO, TSPAN32, KIT, MED1, SURF6, PRKX, CREB5, SPHK2, PLAUR, CDC25B, TGOLN2, ARHGAP45, CDA, FBN1, CIP2A, ARRB2, PEX2, NID1, UBASH3B, FAM9B, ARHGEF3, PLCB3, ATF7, STEAP1B, KLF1,
NMU, IRAK1, TERT, ENO1, ACSF3, IQGAP1, HKDC1, MAPT, ZGPAT, PTPRC, CEBPD, PLCL2, DDB2, LIM2, PRKD3, PTPRA, CCR2, TYK2, TCEAL1, TRAF3, IL1RN, KLRC3, CSF3R, LY9, SERTAD3,
CMC1, TNFSF11, GLIS3, FIG4, BCL2L13, FOXK1, HHEX, SEC16A, TLE4, CXCR2, ITGA4, KCTD2, GSK3B, HLA-G, COL11A2, ACKR2, RBL1, G6PC1, XKR6, GTF2IRD2, TRAFD1, FADS2, PKIA, CX3CR1, NCLN,
BBS12, CILP2, CHD7, MYO1G, XBP1, EHD3, CPSF6, CHSY1, CTAG2, ZMIZ1, COQ8A, ARHGEF19, RTEL1, ARID5B, FAF1, ICAM5, HLA-E, DAP, WNT3, TTC28, MFN2, CMIP, EXOC3L2, RIN3, LNPEP,
GIMAP7, CUX2, PLCB1, RPH3A, PRDM16, RASA3, CNR2, CRHR1, ZNF366, CTSS, SAMD12, SLC17A2, SAE1, ZNF322, FAM114A1, ZBTB25, ABCG4, SPRED2, BLTP1, DYNC2LI1, CD226, SLC12A2, VCAM1, MRTFA, CAV1,
MFSD2B, PLAGL1, RPN1, MERTK, UBE2L3, ACKR1, CDK6, KITLG, BRAP
